Organism: Homo sapiens
Source: DSigDB
Evidence: kinase inhibitor profiling, GSK panel

Targets (1):
- RET (ret proto-oncogene): 14.17% of control activity at 1uM

Compound: GW441756X
